55S ribosome, mitochondrial
Homo sapiens, Harmonizome dataset CORUM Protein Complexes

A ribosome found in the mitochondrion of a eukaryotic cell; contains a characteristic set of proteins distinct from those of cytosolic ribosomes. (Gene Ontology, GO_0005761)

Link: http://mips.helmholtz-muenchen.de/genre/proj/corum/complexdetails.html?id=320
Set type: protein complex
Association: protein-protein complex associations from curated complexes
Measurement: association by literature curation

Genes (78):
- DAP3 (death associated protein 3)
- KGD4 (alpha-ketoglutarate dehydrogenase subunit 4)
- LACTB (lactamase beta)
- MRPL1 (mitochondrial ribosomal protein L1)
- MRPL10 (mitochondrial ribosomal protein L10)
- MRPL11 (mitochondrial ribosomal protein L11)
- MRPL12 (mitochondrial ribosomal protein L12)
- MRPL13 (mitochondrial ribosomal protein L13)
- MRPL14 (mitochondrial ribosomal protein L14)
- MRPL15 (mitochondrial ribosomal protein L15)
- MRPL16 (mitochondrial ribosomal protein L16)
- MRPL17 (mitochondrial ribosomal protein L17)
- MRPL18 (mitochondrial ribosomal protein L18)
- MRPL19 (mitochondrial ribosomal protein L19)
- MRPL2 (mitochondrial ribosomal protein L2)
- MRPL20 (mitochondrial ribosomal protein L20)
- MRPL21 (mitochondrial ribosomal protein L21)
- MRPL22 (mitochondrial ribosomal protein L22)
- MRPL23 (mitochondrial ribosomal protein L23)
- MRPL24 (mitochondrial ribosomal protein L24)
- MRPL27 (mitochondrial ribosomal protein L27)
- MRPL28 (mitochondrial ribosomal protein L28)
- MRPL3 (mitochondrial ribosomal protein L3)
- MRPL30 (mitochondrial ribosomal protein L30)
- MRPL32 (mitochondrial ribosomal protein L32)
- MRPL33 (mitochondrial ribosomal protein L33)
- MRPL34 (mitochondrial ribosomal protein L34)
- MRPL35 (mitochondrial ribosomal protein L35)
- MRPL36 (mitochondrial ribosomal protein L36)
- MRPL37 (mitochondrial ribosomal protein L37)
- MRPL38 (mitochondrial ribosomal protein L38)
- MRPL39 (mitochondrial ribosomal protein L39)
- MRPL4 (mitochondrial ribosomal protein L4)
- MRPL40 (mitochondrial ribosomal protein L40)
- MRPL41 (mitochondrial ribosomal protein L41)
- MRPL42 (mitochondrial ribosomal protein L42)
- MRPL43 (mitochondrial ribosomal protein L43)
- MRPL44 (mitochondrial ribosomal protein L44)
- MRPL45 (mitochondrial ribosomal protein L45)
- MRPL46 (mitochondrial ribosomal protein L46)
- MRPL47 (mitochondrial ribosomal protein L47)
- MRPL48 (mitochondrial ribosomal protein L48)
- MRPL49 (mitochondrial ribosomal protein L49)
- MRPL50 (mitochondrial ribosomal protein L50)
- MRPL51 (mitochondrial ribosomal protein L51)
- MRPL52 (mitochondrial ribosomal protein L52)
- MRPL53 (mitochondrial ribosomal protein L53)
- MRPL54 (mitochondrial ribosomal protein L54)
- MRPL55 (mitochondrial ribosomal protein L55)
- MRPL9 (mitochondrial ribosomal protein L9)
- MRPS10 (mitochondrial ribosomal protein S10)
- MRPS11 (mitochondrial ribosomal protein S11)
- MRPS12 (mitochondrial ribosomal protein S12)
- MRPS14 (mitochondrial ribosomal protein S14)
- MRPS15 (mitochondrial ribosomal protein S15)
- MRPS16 (mitochondrial ribosomal protein S16)
- MRPS17 (mitochondrial ribosomal protein S17)
- MRPS18A (mitochondrial ribosomal protein S18A)
- MRPS18B (mitochondrial ribosomal protein S18B)
- MRPS18C (mitochondrial ribosomal protein S18C)
- MRPS2 (mitochondrial ribosomal protein S2)
- MRPS21 (mitochondrial ribosomal protein S21)
- MRPS22 (mitochondrial ribosomal protein S22)
- MRPS23 (mitochondrial ribosomal protein S23)
- MRPS24 (mitochondrial ribosomal protein S24)
- MRPS25 (mitochondrial ribosomal protein S25)
- MRPS26 (mitochondrial ribosomal protein S26)
- MRPS27 (mitochondrial ribosomal protein S27)
- MRPS28 (mitochondrial ribosomal protein S28)
- MRPS30 (mitochondrial ribosomal protein S30)
- MRPS31 (mitochondrial ribosomal protein S31)
- MRPS33 (mitochondrial ribosomal protein S33)
- MRPS34 (mitochondrial ribosomal protein S34)
- MRPS35 (mitochondrial ribosomal protein S35)
- MRPS5 (mitochondrial ribosomal protein S5)
- MRPS6 (mitochondrial ribosomal protein S6)
- MRPS7 (mitochondrial ribosomal protein S7)
- MRPS9 (mitochondrial ribosomal protein S9)
